MP_ABNORMAL_TONGUE_MORPHOLOGY
Mus musculus, MSigDB 2026.2.Mm, Mammalian Phenotype Ontology

any structural anomaly of the mobile mass of muscular tissue and surrounding epithelial tissue occupying the cavity of the mouth and forming part of the floor

Exact source: MP:0000762

Members (121):
Pomgnt1 Lmna Pibf1 Ngfr Cacna1s Krt16 Ehbp1l1 Hnrnpa1 Sharpin Foxf2 Ece1 Hoxa2 Gata3 Edar Cplane1 Lamb3 Egfr Prdm16 Pax3 Capn6 Hoxc13 Six1 Rpgrip1l Ift27 Psph
Slc26a2 Nf1 Tmem209 Met Dst Lrp6 Col7a1 Tbx22 Sptbn1 B9d2 Dyrk2 Hoxa3 Gab1 Crkl Entpd2 Bdnf Cilk1 Slc25a1 Hand2 Stac3 Gsc Rspo2 Ppfibp1 Dpp9 Slc35a3
Dsg3 Elp1 Sall3 Pou2f3 Ctnnb1 Hhat Krt4 Sfn Creb3l2 Nubp2 Cyp51 Nedd4 Ryk Pitx1 Bnc2 Wdr11 Strada Krt36 Large1 Rcn3 Ubn2 Wnt5a Edn1 Col2a1 Galnt3
Trp63 Fgf10 Sim2 Krt13 Dlx5 Pthlh Itgb4 Shroom3 Papss2 Golgb1 Sox9 Kdf1 Gas2l2 Fgfr1 Ten1 Pth1r Fgfr2 Sox2 Dph1 Wnt10a Irf6 Lgr5 Tmem107 Slc27a4 Krt6a
Satb2 St14 Trp53 Fuz Otx2 Sh3pxd2a Slc35d1 Prickle1 Klf4 Impa1 Tgfbr3 Morc2a Vps4a Ednra Acan Fgf9 Axin2 Pou2af2 Krt5 Krt6b Col11a1
